# male-specific(WBbt:0005757)

Organism: Caenorhabditis elegans
Source: WormEnrichr library Anatomic Associations WormBase 2018
Set type: genes associated with an anatomical structure

Genes (151):
lnkn-1, srsx-18, lag-2, daf-19, gon-1, nphp-4, smp-2, dmd-3, mig-2, ptc-3, sphk-1, unc-5, csb-1, plx-1, madd-2, egl-8, rnt-1, B0207.5, bro-1, seb-3, rbx-1, unc-73, eat-4, pry-1, srx-45,
egl-15, evl-20, shl-1, hlh-2, bar-1, lev-11, unc-29, lin-39, unc-43, unc-27, bnc-1, cln-3.1, hsp-43, osm-9, nhr-60, etr-1, unc-46, let-70, pes-8, trak-1, set-16, acc-2, pkd-2, elt-1, chpf-2,
ida-1, dig-1, mab-31, unc-25, mab-5, unc-63, snf-11, osm-3, unc-86, unc-55, gsa-1, pkc-1, flp-19, nlp-14, unc-68, yif-1, cye-1, cog-1, gar-3, nhr-67, lgc-35, cdc-25.2, nphp-1, eor-1, plc-3,
mab-20, goa-1, unc-6, hlh-11, wrm-1, lin-17, bas-1, unc-45, pdf-1, cho-1, sti-1, acn-1, rcan-1, swd-2.2, cki-1, daf-37, lin-32, hlh-8, glr-2, atp-2, smp-1, chn-1, nob-1, cnx-1, pqn-41,
cwn-1, unc-38, unc-62, ceh-13, ceh-30, cil-7, tba-6, sek-1, pag-3, aqp-8, him-1, nck-1, smc-4, tni-3, unc-40, unc-53, pax-3, try-5, msp-3, him-4, tph-1, ncs-4, hlh-12, gei-8, klp-6,
egl-5, itr-1, lin-29, cul-3, acr-16, unc-47, ntr-2, arx-7, unc-7, ceh-34, osm-6, nphp-2, ntc-1, lov-1, ace-1, ser-2, cwp-5, ten-1, stam-1, flp-12, unc-17, flp-3, tbb-4, ccpp-1, zmp-1,
mig-5
